Organism: Rattus norvegicus
Source: Alliance of Genome Resources disease annotations
Further genes annotated only to more specific terms: 353
Evidence codes: IEA electronic annotation

Associated genes (1):
- Serpine1 (serpin family E member 1): implicated via orthology, IEA based on SERPINE1 (Hsa)

Disease: hemorrhagic disease
Spontaneous or near spontaneous bleeding caused by a defect in clotting mechanisms (BLOOD COAGULATION DISORDERS) or another abnormality causing a structural flaw in the blood vessels (HEMOSTATIC DISORDERS).
Identifier: DOID:2213
Synonyms: ABNORMAL BLEEDING; hemorrhagic diatheses; hemorrhagic diathesis; hemorrhagic disorder; hemorrhagic disorders
Parent terms: is a blood coagulation disease
Child terms with annotated genes: alpha-2-plasmin inhibitor deficiency (1); disseminated intravascular coagulation (16); vitamin K deficiency bleeding (2); factor VIII deficiency (18); hemophilia B (2); factor XIII deficiency (3); factor VII deficiency (1); factor V deficiency (4); blood platelet disease (174); factor X deficiency (1); factor XI deficiency (1); factor XII deficiency (1); prothrombin deficiency (2); congenital afibrinogenemia (3); purpura (46); vascular hemostatic disease (186); Wiskott-Aldrich syndrome (5)
